Organism: Drosophila melanogaster
Source: FlyBase phenotype annotations (phenotypic class, or the anatomical structure affected)

Genes whose perturbation gives this phenotype (4):
- ovo (ovo): ovo<D1.UAS> PMID:10421370
- spi (spitz): spi<1> PMID:17055987
- gsb (gooseberry): gsb<J46> PMID:23886579; gsb<s252> PMID:23886579
- en (engrailed): en<59> PMID:2384212; en<54>

Phenotype: embryonic segment posterior compartment
Posterior compartment of an embryonic segment.
Identifier: FBbt:00111532
Parent terms: is a developing embryonic structure; is a developmental compartment
